Curated Gene Ontology annotations of one organism
Evidence codes: ISS sequence or structural similarity; NAS non-traceable author statement

positive regulation of transcription by RNA polymerase II (biological process, GO:0045944)
- HOXD13 (Homeobox protein Hox-D13): involved in, ISS

extracellular region (cellular component, GO:0005576)
- P83742 (IgW chain C region, secreted form 1/3): located in, NAS PMID:15240702
- P83743 (IgW chain C region, secreted form 2): located in, NAS PMID:15240702

mitochondrial inner membrane (cellular component, GO:0005743)
- mt-cyb (Cytochrome b): located in, ISS

nucleus (cellular component, GO:0005634)
- HOXD13: located in, ISS

DNA-binding transcription activator activity, RNA polymerase II-specific (molecular function, GO:0001228)
- HOXD13: enables, ISS

DNA-binding transcription factor activity (molecular function, GO:0003700)
- HOXD13: enables, ISS

Organism: Heterodontus francisci
